Organism: Mus musculus (genes given as human orthologs)
Source: Harmonizome dataset ENCODE Transcription Factor Binding Site Profiles (part 1 of 3)
Set type: transcription factor binding site profile
Association: gene-transcription factor binding site profile associations by binding of transcription factor near transcription start site of gene in cell line
Measurement: transcription factor DNA-binding by ChIP-seq

Genes (6581):
WHR1, PGAP2, CTNNA1, ZNF251, ZNF507, OSER1, TMSB10, CRLS1, SLC25A38, SUZ12, TRIM26, RO60, PAIP2B, H3C3, EPGN, CARS1, ARL2BP, AGPAT2, ANKRA2, BMP2K, BCL2L12, H2BC7, APBB2, SSR4, H1-0,
ENSA, TENT4A, MYO1E, DHX9, MAN1B1, SF3B4, SARS1, JKAMP, SNORD47, SERPINE2, DVL2, SLC3A2, RPUSD1, SLC44A2, PRPF40B, NDC80, SAYSD1, RBM15B, HACD3, ITGAV, AGPAT4, FOXO3, SETX, PPP2R3A, BICD1,
BBS12, LGMN, XTBD1, ARFGEF2, GPSM2, METTL21A, TCF25, KLHL15, LRTOMT, TATDN2, IQGAP2, PSMB6, IARS1, GGCX, RHOB, TMED10, NPC2, FEM1B, DERA, SMPD1, ANKRD28, SLC30A7, ASCC1, HNRNPA3, CCNT2,
PAQR3, RB1, GTF2IRD2, KDM7A, PPTC7, SPART, CSNK2A1, PLEKHO2, RMDN2, HIKESHI, BAD, RCC2, XRCC5, PIBF1, RBPMS, ITPRID2, AXIN1, HAT1, XPO5, NOM1, RDH10, GEMIN5, ATP6V0E1, TOM1L1, SMC4,
CCDC166, MAPK8IP3, QTRT2, EDRF1, ORC2, ALDOC, RPS18, ZNF655, TMEM70, B3GAT3, PPP1R9A, UBB, ACD, CYSTM1, RAB2A, HIRA, RPS27, PDCD2, ATP5MJ, MTREX, DDX51, SNORD49B, PDCD10, SLC8B1, TMEM161B,
RNF169, HOMEZ, PRPF39, CLINT1, SBF1, NOMO1, LY6G6C, RCOR1, SLC25A33, USP34, EGLN3, TMEM41A, SLC25A19, ALKBH1, TMCO6, SLC25A5, PIK3C2A, LRCH3, RBM4, RNF181, MAPK1, CHORDC1, PYCR3, C2orf69, NCAN,
ZNF639, NDUFS1, GUK1, BICDL1, UBR5, CEP15, CCT2, BCL7A, CYB561A3, ZNF622, RAD18, KCMF1, HCCS, PDIA3, SMAGP, ZNF267, ST7L, ZNF644, SRR, PORCN, DHPS, ARB2A, MPZ, PSMD7, SSMEM1,
PPP1R3E, MMD, MAD2L2, XPO4, YIPF4, LDHA, CCDC117, NFKBIE, SRP68, CBX5, KATNAL2, PEAK1, MIX23, TMEM39B, ASNS, H3C4, ABCD1, EXO1, TRNP1, HNRNPC, GEN1, TRMT2B, SHOC2, RFXAP, AKR1E2,
TRIM59, IDH3G, CCNQP1, INPPL1, TSG101, EIF3L, CNN3, NUP188, TMEM38B, MAGED1, ZFAND2A, PSPC1, NDRG4, PARP1, IDH1, SLC9A5, GTSF1L, TERC, KIZ, RPL36A, CTSD, FAM120A, XBP1, TTC23, PLOD1,
ZMPSTE24, ZNF628, SRA1, INTS12, SNORA41, INSL6, FAM229B, PGM3, EME2, KBTBD2, OSBP, YBX1, PRMT7, ARMH4, MRPL4, ANKRD11, WWTR1, NADSYN1, IKBKG, LMNB1, UPF2, TRMT1L, GLB1, PPCDC, ZSWIM3,
PTCD1, E4F1, IFI30, LRRFIP2, ABCB7, BST2, POLR2H, TMEM8B, RBM10, BAHCC1, FBXL12, METTL14, VPS54, CXCL8, C19orf12, WDR25, LRRC8D, EIF4ENIF1, SIMC1, TAB1, RAB4B, IGSF3, DMC1, TTC1, MRPL48,
AKAP10, CCDC77, KIN, ZNF394, HSPA4, PRDM15, COX20, TSC22D1, AP1G2, UBE2H, TAOK1, STX2, LGR4, STT3B, POLR1A, STRADB, UBA2, HMGN2, KISS1R, FRS2, PMS2, CCNG2, TMED5, EPHA2, RCCD1,
AP2A2, DGUOK, DUSP7, PRMT2, CHIC2, DNTTIP2, RHBDD1, CPEB4, EEA1, DPF2, EXD1, CBR4, OLIG2, TPD52L2, MCM10, NR3C2, PCBP3, PRCP, SYPL1, SCD5, EEF1AKMT2, DDX10, TANC1, CCN1, GGA3,
SH2B3, SETD7, PNN, EXT1, TRIM24, SLC25A42, HAUS1, MORF4L2, TUBB6, KIF20A, CCDC191, MAP3K3, UBA52, INO80, UTP15, SHQ1, TESK1, ZBTB48, SAC3D1, CENPN, RMRP, ASB3, TROAP, VGLL3, SNORA61,
NGDN, ZNF865, PMM2, ADAM23, NECAB3, MED29, INTS6L, RELL1, F2RL1, TCAIM, NIPBL, PIGT, NAT8, CTBS, HSPA8, BCKDK, RXRB, TUBGCP4, PHKG2, UBAC2, WASL, KASH5, SPRYD3, PDSS2, SAFB2,
TRMT61B, C1orf50, RAP1B, CCDC125, ZNF318, STEAP2, DCAKD, THAP2, CDC42BPA, GMPPA, IST1, ACSL4, TVP23A, DRG1, FANCE, MRPS14, MACO1, SYNGR1, LAMB1, SIN3A, RPN1, AFG2A, RPL22L1, DDHD2, ALAD,
KLF9, VPS11, KDELR1, ADAMTS1, PELO, ARAP2, LTO1, GORASP1, FBXL21P, CTDNEP1, MAGOH, ATP10D, PEDS1, BOLA1, PANK4, RPS17, TPCN1, COG4, TIPARP, TRIM37, ADAM19, MSMO1, CCDC167, REEP3, HES1,
RCOR2, CEP350, MRPL50, RFX7, NANOG, C15orf61, DNAJC1, GUCD1, PVR, BTD, TMEM123, FNDC4, OTUD6B, BRCC3, BOLA3, AMD1P2, PARD3, TOR1A, CDC20, ATXN10, SEPHS1, TUBB, AIMP2, BCDIN3D, PEX14,
PIK3IP1, MYBL1, H2BC13, ZFP36, MIR425, ZBTB44, EBF4, ADAT3, DNAJC10, RAD51C, STK38L, TXNL4A, CBR1, TIAL1, NCBP1, FIP1L1, BRPF1, ZFYVE1, FBXO47, RPS25, UBE3A, SDHB, CEP85, EMG1, RLIM,
CMPK1, KCTD21, MRPL51, EPHB6, UBQLN1, MRPS16, TMCO1, OPTN, PCYT1A, AMER1, SKA2, RPL39, EPN2, RMI1, AP3M1, MRPS18A, ZNF592, RNF170, RAB2B, RNF8, VPS37A, ATE1, NIPSNAP2, PPP4C, NDUFA7,
SNORA44, CDC16, C1GALT1C1, LYSMD4, ORMDL1, TECR, NDUFA8, MTMR2, ZNF23, SLC25A10, NRBF2, ATP6V1B2, ARHGEF5, TOMM6, LGALS1, SAP30L, RSBN1, NDUFB3, NCOA5, CTDSPL, MUTYH, CCNH, PIP4K2C, NCBP3, KLHL8,
CMTM6, FAR1, SNORD12, TAF4B, RC3H1, TIGD2, SDCBP, RASGEF1B, TRAPPC14, CERCAM, CSNK1A1, SEPHS2, ANKRD9, TNFRSF1B, SLC38A7, ARL14EP, ZNF704, SNORD100, G3BP1, EIF4EBP1, IFITM1, AP4M1, AGO3, METTL13, RAP2C,
GPX1, MRPS27, IQCE, PAMR1, APPL1, TMEM41B, RNF17, TBC1D5, GPRASP3, SACK1D, FOXK2, PIF1, DEPDC1, SLC7A6OS, TP53, ZCCHC18, TAF1D, XRN2, CDC26, SNRNP35, BNIP3L, STIL, ETV4, SNORA17B, TMTC3,
LUC7L2, TASOR, SOWAHC, SPRYD7, SAPCD2, MNAT1, OXLD1, LARGE1, ALKBH2, SUPT5H, EFCAB11, NUBP1, NEDD4, PCMTD2, STK11, ZNF184, PLCG1, SUPT3H, RPUSD4, GRPEL2, IQCC, MAP3K10, CPTP, NRF1, EFTUD2,
IFT52, PRKAR1A, RBM26, ACTR5, PTRHD1, FBXL3, GSTM1, SCRN3, KLF11, MANEA, HNRNPH3, E2F1, ZFR, AZIN2, RAB3GAP1, MPZL2, ZC3H4, NT5DC3, MCTP2, RBM8A, MYCN, DNAJB2, APOC1, FCHSD2, GTF2B,
CENPW, TMEM216, ZFP91, GMFB, MAP3K2, EIF4G1, PGPEP1, KANK3, ACP6, RAD54L, TRIM11, TMEM218, RPL6, H2AJ, CHMP5, ITFG2, HIF1AN, PNPLA7, FAM53A, DSN1, HRC, SENP8, ZNF207, ZNF426, LIN54,
CHD1L, CHMP2A, CLDN12, PI4K2B, CEP57, YKT6, RPL7L1, LASP1, FAM151B, GLRX3, BZW2, YPEL1, HNRNPA0, SAP30, PHOSPHO1, HAUS6, DHRS1, FTSJ1, VPS37B, NDUFS7, SNHG5, TMOD3, DMXL1, ALAS1, HDHD5,
SYNGR3, ODC1, DPH3, VIPAS39, METTL8, AP1S3, RPL18, SETD4, LCMT2, SNORD58B, TFCP2L1, DTWD1, NDUFA12, CHFR, ZNF707, SAR1B, DSG2, ZUP1, EIF2B5, RNF138, TUBGCP2, FAM114A2, GLYR1, ADAR, JAGN1,
MTFP1, SUMO1, RHOQ, ELOA, NSD1, UBAP2, SNN, POLR1B, THCYTX, AK4, ALDH2, ZDHHC24, ERCC1, SUGCT, CCT5, APC, OPN3, PLA2G1B, SLC25A51, HDAC6, HSPB6, CAMSAP2, VMA12, ZBTB24, DDIT4,
TMED1, SDHAF1, SHC2, TENT5A, TMED9, POLR2L, ERCC4, EGLN2, YWHAE, FAF2, RPL14, DHX15, ERCC6L, MGST3, SWI5, TMEM208, TIMM29, CAPN7, SLC25A36, AFAP1, CCDC15, PHF21B, BCAP31, DISP2, INO80D,
TIMM9, HARS2, PKD2L2, PUS10, MRPL3, CDC6, COQ2, AKIP1, MRM2, ALDH16A1, FPGS, IPPK, CTNNAL1, ZC3H11A, MBD2, GNL3L, TSC22D2, ZER1, PBXIP1, SNX4, TP53INP2, OLA1, GINS1, EIF5, KIF13A,
FPGT, ERI2, FAM241A, DAG1, ADSL, IRF6, EIF3A, FAM117A, PIGW, UCK2, UEVLD, APBB1, MYBL2, BCLAF3, YJU2, GTF3C1, MRPL41, SNORD35A, LMBRD2, STAM, FSAF1, GAS5, PSPH, BCAS3, HASPIN,
AMOTL2, CLIC4, ACER3, KLHL20, CDC73, MAP4, MIR210, PSMB7, ANO6, NT5C3A, PTP4A1, LSM2, SGTA, FEM1A, SARM1, GNA12, NOB1, XXYLT1, ATP6V1G1, PIGY, TTLL1, RND2, JCAD, RPS16, KCTD5,
GPR108, ZBTB43, SLC11A2, HNRNPDL, EFNB1, SHF, MIGA2, CHP1, PRPF4, CC2D1B, NR1D2, PHF23, CEP78, ZFP62, HELLS, GLYCTK, CAPZA2, RPL13A, SLAIN2, SAXO6, APEH, LAPTM4B, PRRG1, STK16, ZNF384,
EWSR1, EMC3, FNTA, ESPL1, SIL1, RUFY1, GLRX2, SLC25A35, TTF2, DLD, NFE2L2, SKA1, VDAC1, LCORL, RGP1, CDK7, CDNF, SNX2, ABHD17B, BBX, TRIM6-TRIM34, ELAC2, ATXN7L1, CALCOCO1, PAIP1,
GPAT4, KLHL27, IFRD1, LNPK, PHF20, PIK3R1, CCNI, LAMTOR2, PTK2, EMC6, RNFT1, TTC38, ORMDL2, ZFYVE21, DSEL, ATP5MF, MVD, GFM1, XRRA1, CNOT2, EIF3C, HAX1, GPR62, BRME1, THOC6,
ARRB2, BCL7B, XKR5, CNNM3, MAF1, TUBB2B, TMEFF1, RIBC1, RPL17, TRIB1, OSTC, MRPL13, CIP2A, TMEM86A, JMJD6, TM2D1, C9orf40, EIF2AK1, ZBTB1, PAGR1, METTL16, C3orf38, ATF1, CCDC174, N4BP2,
ACVR2B, ZNHIT6, NADK, KLHL9, RNF26, ZNF319, ZC3H10, RAB5C, TMEM106B, ATP6V1A, POGLUT2, ZC3H14, KDSR, PRMT9, NAA10, SLC4A7, GSPT1, TAF8, VRK3, GLUD1, DDHD1, URI1, ZDHHC20, FBXW5, PFKFB1,
ATAT1, FBXO5, IMMT, RIPOR1, G6PD, FNBP1L, BTBD2, TGS1, TLK1, SENP3, BANP, AKAP13, MARS2, ZFP42, TP53BP2, FAM120AOS, TOR4A, NAP1L4, DDRGK1, SNORA21, CITED2, HSCB, SLC39A1, CRADD, EVL,
BPNT2, C7orf25, ENKUR, HIP1R, DDIT3, NONO, HYOU1, ZNF770, ASPH, TRPC2, NCAPD3, HNRNPUL1, MBIP, ERP29, CCDC137, EPOP, RAB33B, MID1IP1, B4GALT1, ABHD10, FAM174A, TAF7, MRPS12, H2AC11, RAB3GAP2,
CCDC61, PPIF, PSMC2, FKBP2, FKBP11, SPTSSA, ELF1, TMEM131, CASP8AP2, ZDHHC12, MRPL2, GPATCH11, PAIP2, RNF19A, CHTF18, NOP53, CCP110, PTPN14, DDX21, PCYOX1, PSMD11, IBA57, ADK, TUSC1, TSPYL3,
ERGIC2, FAU, SF3B2, MRPL30, FOXM1, ZNF710, UFL1, BCR, PTTG1IP, TMEM37, FAM222B, HMOX1, PAXIP1, SLC48A1, PTPN12, MPDU1, UBE2D2, CLPX, PLBD2, PEX3, MOB2, MRPS21, ACTG1, KMT5A, SNORA26,
ISCA2, HSP90AB1, SMAD7, NUS1, STOM, RIT1, SEC61G, GSK3B, ACOT8, MPP1, EIF2AK2, ERF, COX11, GNL2, TSLIG1, SNORD45C, PTBP3, CTTN, GTF3C2, NFAT5, DENND4C, RFWD3, INA, ARL16, RIMKLB,
CRY1, RHEBL1, DIP2C, TMEM94, XRN1, ENTR1, CLASP1, EIF2S1, LAPTM4A, UTP14A, PPM1K, EGLN1, OGFR, NEK7, NUP43, EMD, ZCWPW1, RABGGTA, EIF4A1, CARF, TRMT112, DECR2, TAGLN2, SLC35A5, THRAP3,
AGPS, PACSIN3, CSDE1, RSRC2, MPIG6B, ANAPC15, HMGB2, RANBP6, PTGFRN, SART3, CASK, GRK3, DTL, ZNF18, EXOC3, ATG3, PFAS, MYO10, LMO7, SNX6, PIGA, H2AC8, NUDT9, FBXO22, CKAP2,
PRXL2B, SGTB, TAMALIN, TMEM205, PDK3, MAP2K3, TMEM126B, NOL7, PDZD8, SNHG6, CCDC85B, ATP2A2, IER3, GRIN2D, SART1, MIR130A, SELENOM, SACK1G, DBR1, KAT8, HDAC1, PRPF38B, RASD1, C6orf136, OCIAD1,
PALS1, SPC25, SNHG4, ATP6V0C, HINT3, IFT74, H2AC14, AKAP7, GIT1, PLCD3, ARID1A, KLF3, EIF1, H2AC6, CRELD2, RELCH, TBC1D15, CSRP2, GOT1, FARS2, SMYD4, PDCD7, TUBD1, TMEM217, ARF6,
A4GALT, CCDC18, LAGE3, NTF4, WDR73, AJUBA, RPL10, AKR1A1, NOTCH2, GJA1, ITSN2, HEMK1, LRRC8A, EXTL2, CFL1, MRPL52, DHCR24, PRKAB1, ING5, ZNF212, SF3A2, TXN2, BDP1, KANK2, MVP,
RIOX1, CENPL, NDUFA5, TRAK2, CLCN3, STK36, FIZ1, FMN2, RNF224, IDH2, BOK, SNURF, RECQL, CAB39L, HIPK3, ELP4, PLEKHA3, BCL10, UROS, PSMA2, GRINA, MSANTD3, SYT9, PLCG2, CSTB,
PYGO2, PSMA7, PHIP, ALG5, PIK3R3, SNORD49A, FCF1, ABCC1, MEF2A, ATP11B, EXOC2, RAC1, HNRNPM, TFB1M, NFKB2, HECA, SLC39A7, GALNT1, ABHD15, CDCA5, TOMM70, RPS6KA2, CHEK1, HADH, H3C7,
MORC2, C5orf15, EYA3, RNF40, ZNF235, H2BC15, SNF8, MMAB, NAA38, ARL14EPL, ARMC1, TUBE1, SPAG5, ASPSCR1, FLCN, MANBA, MORN5, U2SURP, SLC41A1, NHSL1, ANAPC10, RLBP1, KIF11, PSMC6, MFAP1,
CPT1C, DDX39A, EML6, CST3, RALA, CEP20, MATCAP1, EPC2, SOX4, THOP1, HELZ, RPL23A, CLNS1A, HGS, TMEM231, GADD45GIP1, CASP7, ZCRB1, NGLY1, HSF2, RABL3, METTL22, NR4A2, IKBIP, B3GALNT2,
PARD6B, SAFB, ARL3, SMIM15, ELK3, SIGMAR1, ZNF653, EIF5B, PIH1D1, YJU2B, NDFIP2, CAMK2D, TMEM139, DYM, SIAH1, GNS, NOTCH3, RASSF3, RAP2A, CDC42EP4, GPATCH8, RAD51AP1, WRAP53, SNX9, IRF9,
ZBED6, MRPL14, KDELR2, TRDMT1, JUN, SNORD33, FAM110A, RNF19B, TRAPPC13, WDR75, MVK, STIMATE, ZNF827, UTP3, AFG2B, ZFC3H1, ABHD4, SFT2D2, SS18L1, PRIM2, IQCB1, COX15, CBLN3, SLC35F6, TIMM21,
CYFIP1, SCAND1, FBXO38, NDUFA10, UQCC4, CANX, FOXN2, ATL3, SPICE1, SPOPL, EIF2S2, DNAJB4, RAB39A, LANCL1, SERAC1, RELT, RHOT2, SNORD61, TMEM147, AARS2, DAPK3, NDE1, EEF1B2, PRPF38A, FMNL3,
KLHDC1, TATDN1, ZFAND5, KNL1, GMDS, TMEM127, CHPF2, ZMYM1, IPO8, MAP3K12, SDC4, MMAA, TMCC2, PWWP3B, STK40, DPH7, TMCC1, TLCD5, PLSCR1, MARCHF6, NOTCH1, CDC50B, YTHDF3, LRRC27, CCDC51,
MAD1L1, FAM3C, NDUFA11, SMARCA4, ZNF799, USP33, SLC19A1, PARP16, GCLC, COX6B1, PTCD3, NTPCR, CENPC, NOC4L, ZFP36L2, POLR2F, GLT1D1, POMT2, IFNAR1, PHF21A, CALCOCO2, RAB21, SMYD2, YEATS4, AKTIP,
CD164, RPAP1, RNMT, PITPNC1, BLOC1S3, MRPL40, TMEM209, UBE3B, LAMC1, SNORD38A, CILK1, SAMM50, TOX4, UBAP2L, SNRPB2, PRKAB2, MAPK6, HRAS, COPS9, WHAMM, STK32C, SMYD3, TEDC1, BCAM, CTSZ,
MRI1, CBLL1, TXNIP, STIP1, CAPZB, KIF24, NACA, H2BC17, ZNF189, BAP1, ZKSCAN8, SURF6, SNAP47, WASHC4, CLDN25, TSACC, PPIL3, GSTZ1, TXNRD3, S1PR2, ZNF471, PLCXD2, BPNT1, CKLF, PSD4,
ELOVL7, POMGNT2, MYO9A, GSS, C1orf116, CCDC47, NME4, USP39, SDHD, ZNF208, SPATS2, ZMYND12, H2BC27P, SLC39A10, SNRPA, BBS4, ANKRD12, CNBD2, SMTN, MRFAP1, PDHA1, MIA2, BLOC1S4, OAZ2, PER3,
PALB2, ESYT1, SORBS1, FBXO42, RPL18A, EXOSC6, TSPYL2, USP9X, SLMAP, OGDH, RRP36, YES1, DNALI1, RANBP9, SSH1, CORO1C, ZNF717, DNAJB6, RALY, XPO7, TSPAN14, LIMS1, FSCN1, NISCH, ORC5,
POP4, RAB3A, HCFC1, PGLS, H2BC21, MCAT, MKLN1, PDCL3, PSMG2, GPBP1L1, TARS3, NDUFB2, ERLEC1, FBXO27, GRN, PRDX6, FBXL2, ZDHHC4, ADIPOR1, THAP1, ZNF146, NABP2, HMGN1, RHOU, SRBD1,
ZNF354C, PHLPP2, IDH3B, BCAT2, PIP5K1B, UBXN8, HINT1, CDC42, PFKM, RNF34, TCEA1, ADPRS, SND1, EDC4, GMPS, SNORA3A, METTL9, DHDDS, POLA2, NFYA, RNF168, NEDD4L, LPCAT4, DEF6, TMPPE,
PBRM1, WDR59, PTP4A2, VAT1, TGDS, E2F7, EXOSC9, LAP3, JADE1, HDIP1, MSANTD2, LRP6, SIGIRR, WDR44, PRMT1, TOB2, BMPR2, MRPS18B, H2AC25, DNAAF2, MMADHC, EAF2, EXOSC2, CDV3, IRAK1,
TEX9, RPL34, FBXL5, CYBC1, CSTF3, FUBP1, COX18, GAL3ST3, HAP1, RPS21, HDAC11, DANCR, FASTKD4, SMAD5, RPLP1, RCN2, TNFAIP1, DCPS, FBXO46, MAP2K6, RANBP17, FAM13B, RIOX2, CEP170B, SNORA7A,
ARL5B, DDX6, DNAI4, TUBA1B, UXS1, SMIM10L2A, E2F5, WDR82, COQ4, CREB3L4, SLC25A11, TUSC3, MINK1, PSMB1, TMEM165, FHIP2A, PCGF3, MAN1A2, SLC6A6, GPC3, RNF139, VAMP3, SNORD55, TMEM38A, SCFD2,
CAAP1, POR, DCAF6, NENF, MYL6, CHCHD1, SPG7, SNRPD1, KDM1A, ID3, GPALPP1, EPM2A, MTX1, RARG, ENOX2, H2BC6, ARHGAP19, MRPS24, ATP9B, PMAIP1, KCNQ3, CASC3, EIF3K, ABCC10, POLR2G,
PPM1A, AFTPH, ACADS, MRPS5, DOCK5, DEPDC1B, TMEM64, VPS50, ACSL3, SLC17A5, LIG4, HOOK1, CDCA4, TRAM2, KDM1B, EMB, GUF1, PTH2, NSUN5, CHCHD2, ZFAND2B, SZRD1, INTS5, LMBR1, CDC34,
MIR191, PPP2R3C, TMEM126A, CDC40, FANCI, ZDHHC17, CNOT6L, PITRM1, COX16, CSRNP1, PMF1, ZKSCAN3, UBQLN4, NSFL1C, STXBP3, MIS12, KBTBD8, CDC50A, USP25, MPHOSPH8, UPP1, USP24, ISYNA1, MRTFB, PTDSS2,
PCYT2, ZNF784, TEAD1, PGRMC1, PREB, CIZ1, CWF19L2, DSTYK, CAPZA1, ATF2, STX12, RETSAT, C1orf74, CLDN7, CTSB, USP32, LIN7C, MGRN1, SLC27A4, WNK1, SPAG4, ITFG1, KLHL21, TSGA10, TRIM41,
ASCC3, FHOD1, KIF15, SEPTIN2, CCDC66, NARF, KIFBP, EARS2, MAT2B, ARID1B, DENR, SNAPC4, TMX3, PCGF6, FMNL2, WDR62, RHBDD2, PAN2, PGRMC2, ZNF771, TMED3, NEU1, IGSF9B, ACP2, PPIL1,
DPM2, ATG2A, GFPT2, GM2A, HK2, SPINT2, GEMIN4, EIF4G2, ARMCX1, NFIL3, RTF1, AKR7A2, IRF2BP1, RRAS2, HID1, EDEM1, SNORD42B, KLF6, NCOA2, TMA7, SIRT6, TM9SF2, SETDB2, SLC16A13, RPL29,
FLNA, ELL, IBTK, BUD31, SKIL, DDX56, CTR9, GLS2, CXorf38, TXN, SKA3, SNORD104, ITPKC, KIF3C, PPP3CB, SLC15A4, PROCA1, TNFRSF12A, PM20D1, DYRK3, DLAT, PTPN18, SLC9B1, RASD2, TIMM10B,
PDLIM5, SVBP, RABGAP1, MRPL54, MYSM1, SNORA70, NDUFA13, B3GNT2, MBOAT1, OSBPL11, RPL7, ZNRF2, PIGL, IGF2BP3, EBAG9, VEGFA, LRRC40, DESI1, PIAS4, UGP2, ERG28, EZH2, C22orf23, TMEM97, BRI3BP,
TECPR1, RBBP6, KNOP1, NSL1, TNPO2, PGAP1, CPD, RLIG1, BORCS6, KREMEN1, ADGRV1, PSIP1, TP53I13, NFKBID, FRYL, LSM1, SRPRB, WDR91, CPSF2, BRD10, ARMC9, PIM1, MRE11, PJVK, SLC30A6,
DELE1, NHP2, TBC1D8, TMEM230, ERBB2, KYAT1, FOXO1, WDR35, BET1L, PDK1, NECAP1, SMARCA5, TUBGCP6, ERCC8, DNAJA3, PPWD1, ANAPC5, PNKP, PURB, SFXN5, GALC, CRYZL1, DHRS7, BLM, NCAPH2,
PSMA5, CZIB, RND1, TRAPPC6B, DNAJA2, MTUS1, RNF41, ASS1, PRKAA1, PCGF1, ZCCHC2, PIAS3, PARK7, PICALM, UGDH, LSM10, HNRNPR, FOXO4, KLHL10, KRCC1, ZFAND1, TMEM168, DUS1L, CCND1, MRPL42,
EP400, AUP1, TMEM167A, CAB39, UBXN2B, PRDM9, SHPRH, HAUS2, DHX37, NUP85, ESRP1, H3C2, ATP7B, VCL, TAPT1, NCAPG2, CLYBL, ALG1, TALDO1, STK24, TRIP10, DCTN5, IER5, PDPN, GAN,
OSGIN2, OGG1, KIAA0586, F2R, CIRBP, APPBP2, LARS1, RNASEH2A, JAK1, NQO2, SLF2, SOD2, TSPAN3, YAE1, USP3, FAM8A1, FANCB, SLX1B, UFSP1, RND3, S100PBP, WDR12, CENPU, TFDP1, CDPF1,
NAA35, CHKB, MRPS10, PSMA1, RBBP9, TOLLIP, FARSA, WRAP73, CCNE1, CKB, TIMELESS, GLE1, UBE2A, RTEL1, SUV39H2, GATD1, GOLGA2, CCDC93, CA12, SLC9D1, HP1BP3, PANK1, POLR3G, IMMP2L, NUP37,
GINM1, ARHGEF11, IQGAP3, PRCC, MKRN3, ZBTB25, RHEB, UFSP2, QSER1, LOC81691, APRT, STYXL1, TUBA1A, ATP6V0A2, TARDBP, LYRM4, CHCHD10, ENC1, CFAP210, KLF13, BLTP3B, TM2D2, DRC10, DEGS1, C1orf35,
KLF1, NUDT14, ZNF326, CENPF, CCNC, UBE2S, GET4, VPS35, KIF18B, PTPRA, RDX, DDX55, PSME2, MKKS, TEC, TTC3, BTG2, XPNPEP1, NOL10, PDGFB, ERGIC1, DRAM2, CCSER2, HELQ, SMNDC1,
RNF14, SRSF11, RPL27A, IL6ST, CCDC6, SCP2, DUSP9, NBN, ALDH9A1, INO80C, ACTR10, METTL6, DTNB, CAP1, ACOT7, USP21, ABCG1, IMP3, RSL24D1, SPCS1, POLR1HASP, ELOC, MARK3, MTERF2, ACADM,
C17orf107, STAM2, TMEM184A, TMEM17, PPP4R3A, MBD3, ARPC1A, SSR2, ARHGEF39, MLH1, PPP2R2A, LRP11, HMGN5, GORAB, ALG14, NMT1, TEX30, TM2D3, SLC25A17, DR1, CREB3L2, TBC1D23, LCA5L, PCK2, SLC16A1,
DHX29, CASP3, UBTD2, MEMO1, SH3GL2, LAD1, FRAT2, MAP2K4, SLC35E3, CABIN1, ACTN1, H2AZ1, NUDT2, APBB3, FBXL6, HOMER3, ANKLE2, SNORA68, MESD, SNAI3, LMO4, TMEM47, ZNF546, CCDC148, THNSL1,
PABIR1, PKNOX1, TRA2A, NANOS1, SLC25A3, EIF2AK3, IP6K1, SYNPO2, RNF187, ASAH1, ZNF526, FYN, PFKP, MBLAC2, FBXL9P, MATR3, TRMT10C, UXT, LRRC1, YPEL3, ZBTB41, APIP, SHB, MGARP, MOV10,
TAF15, STYX, COXFA4, RBFOX2, FMR1NB, SLC25A13, UTP18, MRPL39, KMT5B, OFD1, C17orf100, AKAP19, GRIPAP1, HIRIP3, SCARB1, TLCD1, EIF3B, ATP10A, ELF3, DAGLB, SNORD52, KRABD3, THADA, SFXN2, PPP1R12A,
DYNC1LI1, CDC42SE1, CDK16, ZNF280B, PRR15L, RACK1, SNX3, APBA3, FLOT1, CARNMT1, TRUB1, GALT, UQCC6, FRMD8, PPM1F, RPPH1, SCFD1, UCP2, JPT2, DYNLT2B, PIGP, GTPBP2, FBXO11, MIGA1, OIP5

Set: POLR2A_ES-Bruce4_mm9_1
